Organism: Mus musculus
Source: MSigDB 2026.2.Mm, Mammalian Phenotype Ontology

Members (7):
Ap1g1, Cav1, Pax8, Pten, Slc30a10, Tg, Tpo

Gene set: MP_ABNORMAL_THYROID_FOLLICULAR_CELL_MORPHOLOGY
any structural anomaly of the thyroxine-producing follicular cells derived from the thyroid diverticulum which evaginates from the endodermal epithelium of the embryonic pharyngeal floor
Exact source: MP:0004697
